Organism: Homo sapiens
Source: Enrichr library Azimuth 2023
Set type: marker genes of a cell type
Resource: https://azimuth.hubmapconsortium.org/

Genes (9):
CACNA2D3 SLC12A1 RP1 CASR UMOD CCDC148 LINC01606 HS6ST2 ESRRB

Gene list: Kidney-L3-Cortical Thick Ascending Limb
